# Peripheral hypomyelination

Organism: Homo sapiens
Source: Human Phenotype Ontology gene annotations

Reduced amount of myelin in the nervous system resulting from defective myelinogenesis in the peripheral nervous system.

Genes with this phenotype in their diseases (10):
- ADCY6 (adenylate cyclase 6): lethal congenital contracture syndrome 8 (OMIM:616287, 1/1)
- CTDP1 (CTD phosphatase 1): congenital cataracts-facial dysmorphism-neuropathy syndrome (OMIM:604168); Congenital cataracts-facial dysmorphism-neuropathy syndrome (ORPHA:48431, very frequent)
- DHX16 (DEAH-box helicase 16): neuromuscular disease and ocular or auditory anomalies with or without seizures (OMIM:618733, 1/4)
- DST (dystonin): lethal congenital contracture syndrome 12 (OMIM:621511, 1/1)
- EGR2 (early growth response 2): Charcot-Marie-Tooth disease type 4E (OMIM:605253)
- FGD4 (FYVE, RhoGEF and PH domain containing 4): Charcot-Marie-Tooth disease type 4H (OMIM:609311)
- FIG4 (FIG4 phosphoinositide 5-phosphatase): Charcot-Marie-Tooth disease type 4J (OMIM:611228)
- HK1 (hexokinase 1): Charcot-Marie-Tooth disease type 4G (OMIM:605285)
- KCNJ10 (potassium inwardly rectifying channel subfamily J member 10): EAST syndrome (ORPHA:199343, occasional); EAST syndrome (OMIM:612780, occasional)
- SOX10 (SRY-box transcription factor 10): PCWH syndrome (OMIM:609136)

Identifier: HP:0007182
Parent terms: is a Abnormal peripheral myelination
